Transcription factor: ETV6 (ETS variant transcription factor 6)
Species: Homo sapiens
Database: ChEA3, ARCHS4 co-expression library
Content: the 300 genes whose expression follows the factor's most closely across public RNA-seq samples

Co-expressed genes (300):
LGALS9, SERPINB1, MYB, ADGRE2, LYN, CD34, RREB1, DOCK8, IRAK3, DOCK2, PARVG, LMO2, SYK, LAT2, CD74, LARP4B, HLA-DMA, EDEM1, GNA15, HSH2D, MACROH2A1, SPN, FLI1, AIF1, ATP8B4,
PDZD8, IRF2BP2, ERG, NRROS, ANKRD28, CERKL, P2RX1, LAIR1, TAPBP, WIPF1, NMI, BTK, HLA-DPB1, LYL1, TRIM60P3Y, PTPN6, UBA7, CAT, NCKAP1L, SLC12A6, CIITA, ELF1, HLA-DPA1, CASP10, LY75,
JAK3, CASP2, NCF4, TFEC, IRF5, LAPTM5, LRRFIP1, VAV3, HLA-DRA, DOK3, LCP2, PLCB2, TRIM38, INPP5D, FERMT3, ARHGDIB, PSTPIP2, PRAM1, CD37, PAN3, MBNL1, GCSAML, HACD4, MOB1A, RUNX1,
IQGAP2, HLA-DQB1, IKZF1, CARD8, HLA-DRB1, CHST11, STON2, FMNL1, ITGA4, GMFG, SEPTIN6, TBXAS1, RUNX2, SUSD6, ARHGAP4, SOCS2, RAB44, NFKBIZ, PIK3CG, KLHL6, SMARCA2, FAM117A, SKAP2, SP110, DAPP1,
DENND3, LCP1, RAB37, ARRB1, RIN3, RCSD1, ARHGEF6, XAF1, CD84, PARP14, CDK6, MYO1G, EMILIN2, MX2, VAMP8, MCTP2, PTAFR, RAC2, STAT6, ALPK1, FAM30B, SLC35F2, RASGRP4, APOL6, STAT2,
SPI1, CNTRL, RNF144B, CYTH4, CD38, NFE2, HLA-DRB3, CASP4, LILRB2, CLEC7A, IFI16, CFP, FES, WAS, BCL10, STAT5A, HCLS1, LILRA2, FNBP1, ARHGAP30, MDM4, PGAM1, FAM78A, TNFSF13, EVI2B,
WDFY4, ATP6V0A2, LST1, RPL3, BLNK, PTK2B, HLA-DMB, PSD4, STING1, HCK, SH3BP2, SNAP23, TNFRSF4, LILRA6, MPEG1, LILRB1, SAT1, RAP2B, IL17RA, UNC13D, LPCAT2, APBB1IP, MOB3A, RNF24, DYTN,
NPR3, NGRN, TET2, PTPRE, CAPZA1, MAN2B1, SIGLEC14, ELMO1, ST8SIA6, GOLGA8N, SH3BGRL, ANGPT1, S100Z, ELF4, PLEK, NIPSNAP1, GOLGA8J, FAM30C, AFF1, PTGIR, PARP4, PIK3AP1, PLEKHO1, MIER1, DTX3L,
CD53, ITGAX, GUCY1A1, ZCCHC2, PRSS57, GRK2, PRKCD, RAB8A, SRGN, PRDM2, VAV1, DOCK11, FCER1G, AKNA, CCDC88B, ARHGAP27, TNFSF10, SMIM3, RHOG, B4GAT1, HLA-DOA, ZC3HAV1, EXOC3L2, TSPAN32, USP15,
CTSS, ARHGAP15, NAIP, SH2B3, OSCAR, ABO, MRFAP1, PFN2, CD33, MAP3K5, ICOSLG, ADCY7, MYO15B, CD180, FUT4, SP100, GFI1B, FGD2, ARPC4, CYP4F44P, ZC3H4, TRIM5, PTEN, GPSM3, MED13L,
KCNE3, ZNF662, GMIP, PEBP1, FAM111A, PER2, TMC8, STK10, PARVB, SCARF1, GAPT, PML, DOCK5, ANKRD13D, RASGRP2, DDX60L, RILPL2, FNIP1, FLT3, TGFB1, C5AR1, PPP2R1A, KLF6, TNFAIP2, SELL,
TARBP1, RTL8C, RBFOX2, TLR2, DOCK10, SCRN1, ATG16L2, ATP2A3, TYMP, PYCARD, THEMIS2, CD164, SLC40A1, MYO9B, TRIM14, IFI30, UCHL1, AHR, MED12L, SERTAD2, PDCD4, NUDT19, TYROBP, IGSF6, EMB
